GO term: cell division site
Species: Canis lupus familiaris
Database: Gene Ontology annotations
Description: The eventual plane of cell division (also known as cell cleavage or cytokinesis) in a dividing cell. In Eukaryotes, the cleavage apparatus, composed of septin structures and the actomyosin contractile ring, forms along this plane, and the mitotic, or meiotic, spindle is aligned perpendicular to the division plane. In bacteria, the cell division site is generally located at mid-cell and is the site at which the cytoskeletal structure, the Z-ring, assembles.
Identifier: GO:0032153
Synonyms: cell division plane
Parent terms: is a cellular anatomical structure
Child terms with annotated genes: actomyosin contractile ring (4); cleavage furrow (39); equatorial cell cortex (1)
Aspect: cellular component
Evidence codes: IBA biological aspect of ancestor

Genes annotated directly: is active in, IBA (8):
FRY FRYL LOC119868838 SEPTIN1 SEPTIN10 SEPTIN12 SEPTIN14 SEPTIN7

Further genes annotated to more specific terms (41):
A0A8I3N4J8 ANLN ARHGAP19 CEP55 DIAPH3 ECT2 EXOC7 FSD1 HMCN1 HTR3A LIMA1 MASTL MEN1 MYH2 MYH9 MYLK NDE1 NF2 PDXP PKN1 PKN2 PLCD3 PLK4 PPP1CC PSD
PSTPIP1 RAB11A RAB11FIP3 RAB11FIP4 RAB21 RACGAP1 RALA RHOA RHOB RHOC RTKN SPIRE2 SSH1 STAMBP SVIL ZFYVE19
